Gene list: hydrolase activity, hydrolyzing O-glycosyl compounds (GO:0004553)
Species: Caenorhabditis elegans
Database: WormEnrichr library GO Molecular Function 2018
Set type: genes annotated to a Gene Ontology molecular function

Genes (18):
chhy-1 chil-10 chil-14 cht-1 cht-4 gba-1 gba-2 gba-3 gba-4 hex-1 hex-2 hex-3 hex-4 hex-5 oga-1 parg-1 parg-2 Y105E8B.9
